Relations of Homo sapiens ARFGEF3 in curated interaction databases, through Pathway Commons

ARFGEF3 interacts with ANKFY1 (BioGRID) [PMID 34079125]; AP4E1 (BioGRID) [PMID 33961781]; ARF6 (BioGRID) [PMID 34079125]; ARL8B (BioGRID) [PMID 35844135]; ATG16L1 (BioGRID) [PMID 37689310]; BMI1 (BioGRID) [PMID 24457600]; C8orf82 (BioGRID) [PMID 32877691]; CD40 (BioGRID) [PMID 33961781]; CDC42 (BioGRID) [PMID 31871319]; CEP152 (IntAct/BioGRID) [PMID 26638075]; CEP43 (IntAct/BioGRID) [PMID 26638075]; CLEC2D (IntAct/BioGRID) [PMID 28514442, 33961781]; CSDE1 (BioGRID) [PMID 29395067]; CTDP1 (IntAct/BioGRID) [PMID 31240132]; CUL3 (BioGRID) [PMID 35563538]; EGFR (BioGRID) [PMID 23956138]; ESR2 (BioGRID) [PMID 29509190]; FCER1A (BioGRID) [PMID 33961781]; FIS1 (BioGRID) [PMID 33961781]; FPR1 (BioGRID) [PMID 33961781]; GOLGA1 (BioGRID) [PMID 34079125]; GPR17 (BioGRID) [PMID 33961781]; GPR182 (BioGRID) [PMID 33961781]; GSK3A (BioGRID) [PMID 36779422]; GSK3B (BioGRID) [PMID 36779422].
ARFGEF3 interacts with HNRNPL (BioGRID) [PMID 28611215]; IFITM1 (BioGRID) [PMID 34709727]; IGF1R (BioGRID) [PMID 28555617]; IGH (BioGRID) [PMID 33961781]; KLK15 (BioGRID) [PMID 33961781]; LAMP2 (BioGRID) [PMID 34079125]; LAMP3 (BioGRID) [PMID 34079125]; LAMTOR1 (BioGRID) [PMID 34079125]; LMBR1L (BioGRID) [PMID 31073040]; LPAR4 (IntAct/BioGRID) [PMID 28514442, 33961781]; NIN (IntAct/BioGRID) [PMID 26638075]; NPTN (BioGRID) [PMID 33961781]; NPY2R (IntAct/BioGRID) [PMID 28514442, 33961781]; P2RY10 (BioGRID) [PMID 33961781]; PACC1 (IntAct/BioGRID) [PMID 28514442, 33961781]; PHB2 (BioGRID) [PMID 19496786, 24051437, 26052702, 28555617]; PLEKHA4 (BioGRID) [PMID 31091453]; PNKD (IntAct/BioGRID) [PMID 26186194, 28514442]; PPP1CA (IntAct/BioGRID) [PMID 19389623, 28555617]; PRKACA (BioGRID) [PMID 28555617]; PRKCA (BioGRID) [PMID 28555617]; PTH (BioGRID) [PMID 11551928]; RAB2A (BioGRID) [PMID 34079125]; RAB35 (BioGRID) [PMID 34079125]; RAB5A (BioGRID) [PMID 34079125].
ARFGEF3 interacts with RAB5C (BioGRID) [PMID 34079125]; RAB7A (BioGRID) [PMID 34432599]; RAB9A (IntAct/BioGRID) [PMID 29568061, 34079125]; RHOG (BioGRID) [PMID 31871319]; RHOJ (BioGRID) [PMID 31871319]; RHOQ (BioGRID) [PMID 31871319]; RHOU (BioGRID) [PMID 31871319]; RNF2 (BioGRID) [PMID 24457600]; SIGLECL1 (IntAct/BioGRID) [PMID 28514442, 33961781]; SPACA1 (BioGRID) [PMID 26186194]; SQSTM1 (BioGRID) [PMID 34079125]; SRPK2 (BioGRID) [PMID 26167880]; ST6GAL1 (IntAct/BioGRID) [PMID 28514442, 33961781]; STX7 (BioGRID) [PMID 34079125]; TACR3 (BioGRID) [PMID 33961781]; TACSTD2 (BioGRID) [PMID 33961781]; TJP2 (BioGRID) [PMID 34079125]; TNFSF13B (IntAct/BioGRID) [PMID 30833792]; VASP (BioGRID) [PMID 34079125]; VIPR1 (IntAct/BioGRID) [PMID 28514442, 33961781]; VIRMA (BioGRID) [PMID 29507755]; VPS33B (BioGRID) [PMID 29778605]; YWHAH (IntAct/BioGRID) [PMID 36931259]; ZRANB1 (BioGRID) [PMID 35944360].